# precatalytic spliceosome (GO:0071011)

Organism: Drosophila melanogaster
Source: FlyEnrichr library GO Cellular Component 2018
Set type: genes annotated to a Gene Ontology cellular component

Genes (146):
- CG10907 (uncharacterized protein)
- CG17764 (uncharacterized protein)
- CG10333 (uncharacterized protein)
- Hsc70-4 (Heat shock protein 70 cognate 4)
- CG7483 (uncharacterized protein)
- Prp3 (Precursor RNA processing 3)
- CG15747 (uncharacterized protein)
- Tango4 (Transport and Golgi organization 4)
- Sf3b5 (Splicing factor 3b subunit 5)
- Pep (Protein on ecdysone puffs)
- Veneno (veneno)
- B52 (B52)
- Cdc5 (Cell division cycle 5)
- SF1 (Splicing factor 1)
- CG30122 (uncharacterized protein)
- SmB (Small ribonucleoprotein particle protein SmB)
- U2af50 (U2 small nuclear riboprotein auxiliary factor 50)
- Prp19 (Pre-RNA processing factor 19)
- hoip (hoi-polloi)
- lost (lost)
- CG4291 (uncharacterized protein)
- Prp40 (pre-mRNA processing factor 40)
- Rm62 (Rm62)
- CG14641 (uncharacterized protein)
- SmF (Small ribonucleoprotein particle protein SmF)
- REG (Proteasome regulator gamma)
- CG11808 (uncharacterized protein)
- CG6209 (uncharacterized protein)
- Bin1 (Bicoid interacting protein 1)
- CG1622 (uncharacterized protein)
- Rbp1-like (Rbp1-like)
- Brr2 (Brr2 U5 snRNP complex subunit)
- l(2)37Cb (lethal (2) 37Cb)
- Cypl (Cyclophilin-like)
- x16 (x16 splicing factor)
- CG5808 (uncharacterized protein)
- Zn72D (Zinc-finger protein at 72D)
- Cbp20 (cap binding protein 20)
- Neos (Neosin)
- CG31368 (uncharacterized protein)
- CG17266 (uncharacterized protein)
- CG2063 (uncharacterized protein)
- c12
- Prp4k (Pre-mRNA processing factor 4 kinase)
- CG4935 (uncharacterized protein)
- Sf3b6 (Splicing factor 3b subunit 6)
- kin17 (kin17)
- Prp38 (pre-mRNA processing factor 38)
- SmE (Small ribonucleoprotein particle protein SmE)
- Bx42 (Bx42)
- CG17187 (uncharacterized protein)
- nito (spenito)
- Rack1 (Receptor of activated protein kinase C 1)
- Dhx15 (DEAH-box helicase 15)
- Prp6 (pre-mRNA processing factor 6)
- CG10466 (uncharacterized protein)
- CG1965 (uncharacterized protein)
- Spf30 (Splicing factor 30)
- CG2021 (uncharacterized protein)
- ytr (yantar)
- qkr58E-1 (quaking related 58E-1)
- Sf3a1 (Splicing factor 3a subunit 1)
- Acn (Acinus)
- U2af38 (U2 small nuclear riboprotein auxiliary factor 38)
- Pabp2 (Pabp2)
- CG9667 (uncharacterized protein)
- abs (abstrakt)
- Sf3a2 (Splicing factor 3a subunit 2)
- U2A (U2A)
- SmD2 (Small ribonucleoprotein particle protein SmD2)
- Sf3b1 (Splicing factor 3b subunit 1)
- SmD1 (Small ribonucleoprotein particle protein SmD1)
- crn (crooked neck)
- hfp (half pint)
- LSm3 (Like Sm 3)
- Spf45 (Spf45)
- cyp33 (cyclophilin-33)
- pAbp (poly(A) binding protein)
- SNRPG (Small nuclear ribonucleoprotein G)
- Sf3b2 (Splicing factor 3b subunit 2)
- Pnn (Pinin)
- U4-U6-60K (U4-U6 small nuclear riboprotein factor 60K)
- Smu1 (Smu1 spliceosomal factor)
- noi (noisette)
- CG6015 (uncharacterized protein)
- aub (aubergine)
- Ars2 (Arsenic resistance protein 2)
- pea (peanuts)
- CG2685 (uncharacterized protein)
- snRNP-U1-70K (small ribonucleoprotein particle U1 subunit 70K)
- Srp54 (Splicing regulatory protein 54)
- ymp (yellow-emperor)
- nonA (no on or off transient A)
- CG1677 (uncharacterized protein)
- CG2931 (uncharacterized protein)
- CG8079 (uncharacterized protein)
- BCAS2 (BCAS2)
- Phf5a (PHD finger protein 5a)
- Srrm1 (Serine-arginine repetitive matrix 1)
- yps (ypsilon schachtel)
- fand (fandango)
- Spx (Spliceosomal protein on the X)
- mago (mago nashi)
- Moca-cyp (Moca-cyp)
- Cbp80 (cap binding protein 80)
- beag (beag)
- Mfap1 (Microfibril-associated protein 1)
- sqd (squid)
- Cdc2rk (Cdc2-related kinase)
- exu (exuperantia)
- CG7564 (uncharacterized protein)
- Dim1 (Dim1)
- CG10418 (uncharacterized protein)
- lark (lark)
- Imp (IGF-II mRNA-binding protein)
- SmD3 (Small ribonucleoprotein particle protein SmD3)
- LSm7 (Like Sm 7)
- PQBP1 (Poly-glutamine tract binding protein 1)
- Prp31 (Pre-mRNA processing factor 31)
- CG6686 (uncharacterized protein)
- CG12343 (uncharacterized protein)
- CG4887 (uncharacterized protein)
- l(1)10Bb (lethal (1) 10Bb)
- Srrm234 (Serine-arginine repetitive matrix 2/3/4)
- CG42724 (uncharacterized protein)
- tbrd-1 (testis-specifically expressed bromodomain containing protein-1)
- Aptx (aprataxin)
- CG4849 (uncharacterized protein)
- SF2 (Splicing factor 2)
- Bug22 (Basal body up regulated gene 22)
- Ref1 (RNA and export factor binding protein 1)
- sip1 (septin interacting protein 1)
- CG4119 (uncharacterized protein)
- CG3225 (uncharacterized protein)
- CG8833 (uncharacterized protein)
- Cdc27 (Cell division cycle 27)
- Caper (caper)
- CG5641 (uncharacterized protein)
- Syp (Syncrip)
- rin (rasputin)
- CG3436 (uncharacterized protein)
- Sf3b3 (Splicing factor 3b subunit 3)
- Usp39 (Ubiquitin specific protease 39)
- Prp8 (pre-mRNA processing factor 8)
- snf (sans fille)
- tra2 (transformer 2)
